# ZNF891 (zinc finger protein 891)

Organism: Homo sapiens
Source: DoRothEA, low-confidence levels D and E
Confidence scale: A (highest, curated) to E (lowest, predicted from motifs or co-expression)

Confidence E, positive mode of regulation (251):
PRDM2, BAZ2B, AKAP9, MPHOSPH9, ZNF493, PVRIG, RBM25, SPATA31F1, MLH3, UBN2, PHC3, KIF27, ATF7, ANKAR, PAXBP1, KLF8, STX17, ZDHHC17, MATR3, ZNF737, SNAPC3, TAS2R5, ZNF70, PROX2, ZNF573,
SMG1, TTC21B, DNAJC27, KDM4C, CAND1, LYST, SCAI, CENPC, PHC1, CEP290, NBPF9, ZNF10, TBCK, ANKFY1, KCTD7, DCAF17, ZNF292, ERCC6, ZBTB44, PUS7L, TASOR, SPDYE5, SLC60A2, FAM186B, KHNYN,
ZFC3H1, NR2C2, ZNF91, ZNF571, CEP44, INTU, ZNF780B, USP48, INO80D, CTC1, ZNF785, GOLGA8R, IMPG1, TTC14, CFAP54, GANC, ATXN2, LONP2, FUBP1, FAM106A, ZBTB1, PTAR1, NBEAL1, INVS, RBM26,
ZNF587, ZBTB37, WDPCP, ZNF397, SPIN3, POLH, PURA, TCHP, DIP2A, POGZ, UHRF2, MED28, ANKRD26, TIA1, NUDT6, ATXN3, RNPC3, ZNF623, TRIM52, HNRNPU, SHPRH, SLC35E2A, KIAA1328, SRRM1, HYCC2,
TAS2R4, MDN1, NKTR, BBS7, CASP8AP2, BAZ2A, INTS8, AKAP11, TBC1D8B, CEP250, NFATC2IP, ZNF546, ATAD2B, MLLT10, ZNF84, ZNF320, BDP1, TMEM161B, ZNF708, FIRRM, ARL10, TRMT10B, RALGAPA1, RPAP2, YLPM1,
CNTRL, SKIC3, ZNF207, NFAT5, JMJD7-PLA2G4B, CYB5R5, PHIP, ZBTB25, TET2, U2SURP, UBXN7, SMARCC2, BBS1, NHLRC2, PRMT9, EFCAB13, EBLN2, PCDHGB3, TMEM212, USP45, MTX3, MON2, VPS13C, TAF1, TEX56P,
ZNF852, CARF, EPG5, SUPT20H, MPHOSPH8, ARL17A, ZNF248, CREBZF, TRMT13, C2CD3, EMSY, PREPL, ZNF841, ZNF221, ZDBF2, ZNF283, ZNF518A, MGA, RBM12B, USP28, MIPOL1, ZNF445, ZNF417, BRD10, WDR73,
GPATCH2L, CDK12, ZNF141, LHX4, NBPF1, SYCP3, H4C16, PCDHGA6, KANSL1L, ZC3H14, ZNF718, ZNF236, TUT4, HELZ, KIAA0586, ZFYVE16, ZNF318, WDR70, WDR27, CSPP1, RBM41, ACIN1, GIT2, MED23, SPICE1,
NCBP1, ZNF528, DDX17, IFT80, HEATR4, PRP4K, ICE2, ZNF81, GABBR1, GPR135, INTS3, DMTF1, ALMS1, CCDC66, NPIPA7, ZDHHC21, CFAP44, CPSF7, CEP97, CPSF6, ZBTB26, ATM, ZNF594, ZNF808, CCDC14,
ZNF605, FAN1, ZNF793, SLC71A3P, EPM2AIP1, TP53BP1, ELP1, HACE1, LURAP1, KANSL1, N4BP2L2, NSD3, ZNF471, ZNF678, MAPK8, AGO3, EYS, CEP78, CPLANE1, PNISR, MRE11, ZC3HAV1L, CLDN18, FN3K, PCNX4,
ALG10B
